Giant Cell Tumor Of Bone
Homo sapiens, Harmonizome dataset DisGeNET Gene-Disease Associations

A bone tumor composed of cellular spindle-cell stroma containing scattered multinucleated giant cells resembling osteoclasts. (Human Phenotype Ontology, HP_0011847)

Link: https://www.disgenet.org/browser/0/1/0/C0206638
Set type: disease
Association: gene-disease associations curated from genetic association studies
Measurement: genetic association by data aggregation from genome-wide association and other genetic association studies

Genes (100):
- F2R (coagulation factor II thrombin receptor)
- WEE1 (WEE1 G2 checkpoint kinase)
- SFRP4 (secreted frizzled related protein 4)
- CD36 (CD36 molecule (CD36 blood group))
- PTHLH (parathyroid hormone like hormone)
- CCL2 (C-C motif chemokine ligand 2)
- TWIST1 (twist family bHLH transcription factor 1)
- SMAD3 (SMAD family member 3)
- CCL20 (C-C motif chemokine ligand 20)
- TNFRSF10A (TNF receptor superfamily member 10a)
- MMP13 (matrix metallopeptidase 13)
- HLA-DRB1 (major histocompatibility complex, class II, DR beta 1)
- TGFB1 (transforming growth factor beta 1)
- FGF11 (fibroblast growth factor 11)
- CEBPB (CCAAT enhancer binding protein beta)
- CTNNB1 (catenin beta 1)
- EGF (epidermal growth factor)
- TNFSF11 (TNF superfamily member 11)
- OPTN (optineurin)
- CCND1 (cyclin D1)
- EWSR1 (EWS RNA binding protein 1)
- RPE65 (retinoid isomerohydrolase RPE65)
- ANXA2 (annexin A2)
- AR (androgen receptor)
- TNFRSF11B (TNF receptor superfamily member 11b)
- CTSZ (cathepsin Z)
- THBS2 (thrombospondin 2)
- HGF (hepatocyte growth factor)
- RUNX2 (RUNX family transcription factor 2)
- DIO3 (iodothyronine deiodinase 3)
- CXCL8 (C-X-C motif chemokine ligand 8)
- PLAUR (plasminogen activator, urokinase receptor)
- LUM (lumican)
- NR1I2 (nuclear receptor subfamily 1 group I member 2)
- CD34 (CD34 molecule)
- ANGPTL4 (angiopoietin like 4)
- TGFB2 (transforming growth factor beta 2)
- HIF1A (hypoxia inducible factor 1 subunit alpha)
- PORCN (porcupine O-acyltransferase)
- CTSA (cathepsin A)
- DLK1 (delta like non-canonical Notch ligand 1)
- TNFRSF11A (TNF receptor superfamily member 11a)
- S100B (S100 calcium binding protein B)
- THBS1 (thrombospondin 1)
- S100A1 (S100 calcium binding protein A1)
- RAC1 (Rac family small GTPase 1)
- DCN (decorin)
- PTPN11 (protein tyrosine phosphatase non-receptor type 11)
- P2RY2 (purinergic receptor P2Y2)
- IGF1 (insulin like growth factor 1)
- CD276 (CD276 molecule)
- CTSK (cathepsin K)
- H3-3A (H3.3 histone A)
- TP53 (tumor protein p53)
- CXCL12 (C-X-C motif chemokine ligand 12)
- CD14 (CD14 molecule)
- STAT1 (signal transducer and activator of transcription 1)
- CALCR (calcitonin receptor)
- PCNA (proliferating cell nuclear antigen)
- SP7 (Sp7 transcription factor)
- COA1 (cytochrome c oxidase assembly factor 1)
- CKAP4 (cytoskeleton associated protein 4)
- MSC (musculin)
- TP63 (tumor protein p63)
- VEGFA (vascular endothelial growth factor A)
- ESR1 (estrogen receptor 1)
- ETFA (electron transfer flavoprotein subunit alpha)
- CD6 (CD6 molecule)
- CALCA (calcitonin related polypeptide alpha)
- H3-3B (H3.3 histone B)
- UVRAG (UV radiation resistance associated)
- GJA1 (gap junction protein alpha 1)
- MUC1 (mucin 1, cell surface associated)
- RUNX3 (RUNX family transcription factor 3)
- AKT1 (AKT serine/threonine kinase 1)
- NR3C1 (nuclear receptor subfamily 3 group C member 1)
- EGFR (epidermal growth factor receptor)
- BRAF (B-Raf proto-oncogene, serine/threonine kinase)
- BGLAP (bone gamma-carboxyglutamate protein)
- MTDH (metadherin)
- HOXA1 (homeobox A1)
- SPP1 (secreted phosphoprotein 1)
- MARK2 (microtubule affinity regulating kinase 2)
- ODF1 (outer dense fiber of sperm tails 1)
- GPX1 (glutathione peroxidase 1)
- SLC52A2 (solute carrier family 52 member 2)
- IL6 (interleukin 6)
- MMP2 (matrix metallopeptidase 2)
- IDH2 (isocitrate dehydrogenase (NADP(+)) 2)
- DPT (dermatopontin)
- GDE1 (glycerophosphodiester phosphodiesterase 1)
- PDIA6 (protein disulfide isomerase family A member 6)
- PDCD5 (programmed cell death 5)
- MYC (MYC proto-oncogene, bHLH transcription factor)
- VDR (vitamin D receptor)
- NFIB (nuclear factor I B)
- USP6 (ubiquitin specific peptidase 6)
- MDM2 (MDM2 proto-oncogene)
- ITGAV (integrin subunit alpha V)
- MMP9 (matrix metallopeptidase 9)
